Organism: Homo sapiens
Source: Alliance of Genome Resources disease annotations
Evidence codes: IAGP association of genotype and phenotype; IEA electronic annotation

Associated genes (1):
- UBA5 (ubiquitin like modifier activating enzyme 5): implicated, IAGP | implicated via orthology, IEA based on Uba5 (Dme)

Disease: developmental and epileptic encephalopathy 44
A developmental and epileptic encephalopathy characterized by onset in the first year of life of refractory infantile spasms or myoclonus with developmental stagnation and severe neurologic impairment after seizure onset that has material basis in homozygous or compound heterozygous mutation in the UBA5 gene on chromosome 3q22.
Identifier: DOID:0080424
Synonyms: DEE44; early infantile epileptic encephalopathy 44; EIEE44
Parent terms: is a early infantile epileptic encephalopathy; is a autosomal recessive disease; is a developmental and epileptic encephalopathy
